Organism: Homo sapiens
Source: UniBind robust binding sites
Method: ChIP-seq peaks with a well-placed motif match, within 1000 bases of a transcription start site; from most of the collection's experiments

Genes with a site, most supported first (412):
ENO1, ENO1-AS1, CASP9, UBR4, EMC1-AS1, CLIC4, S100PBP, YARS1, STK40, MRPS15, INPP5B, ZFP69B, ZFP69B-DT, KDM4A, ENSG00000284989, SLC6A9, LOC107984948, MMACHC, CCDC163, NSUN4, TXNDC12, BTF3L4, CTH, DNTTIP2, ENSG00000225938,
LRIF1, AL360270.3, PHGDH, VPS45, ENSG00000285184, C1orf54, HAX1, NPHS2, RNU5F-2P, AL390718.1, LAMC1, NCF2, ARPC5, COLGALT2, TSEN15, AL136987.1, GLRX2, DENND1B, LOC124900414, TMEM9, KLHL12, PPP1R15B, ENSG00000288934, SLC45A3, AC092803.1,
AC092803.4, ATF3, ENSG00000229016, AL513314.1, LOC101927143, AL160004.1, DISC1, ENSG00000286263, LNCATV, ENSG00000258082, UPF2, AL513128.3, WDFY4, SH2D4B, GHITM, STAMBPL1, ENTPD1-AS1, TM9SF3, GOT1, GOT1-DT, OLMALINC, ENSG00000289301, RPS15AP29, LOC105378482, TRUB1,
LINC02930, ENSG00000289568, NUP98, PGAP2, ENSG00000254791, UEVLD, RCN1, AC113192.3, ENSG00000289990, SLC39A13, CNOT12, AP000781.1, SLC3A2, FKBP2, LOC114841035, CDC42BPG, ZNHIT2, AP003068.3, ENSG00000278952, NEAT1, ENSG00000279243, AP000769.6, MALAT1, AP000769.2, PAK1,
AP003680.1, RAB30, DCUN1D5, ENSG00000287245, AC006581.1, APOLD1, BCAT1, ENSG00000255921, SLC38A1, RPAP3, ENSG00000257433, MYG1, RNF41, SHMT2, AC137834.2, COXFA4L2, ARHGAP9, MARS1, DDIT3, LOC128125814, TSPAN31, MDM2, CPSF6, LINC01619, BTG1,
ENSG00000245904, MIR5700, COQ5, ZCCHC8, AC127002.2, SLC7A1, N4BP2L1, N4BP2L2, ELF1, PHF11, DLEU2, AL137060.3, CCNB1IP1, RNASE6, RN7SL2, AL627171.1, ENSG00000282885, SAV1, ENSG00000289866, AL139022.2, JDP2, ENSG00000259319, CEP128, WARS1, WDR25,
AL118558.3, ENSG00000289482, TEX22, NIPA2, KNL1, CHAC1, MYO5A, RSL24D1, Y_RNA, LINC02205, SIN3A, ISL2, BCL2A1, CHD2, COQ7, COQ7-DT, LYRM1, DCUN1D3, ERI2, IL21R, ENSG00000261416, GPT2, SIAH1, MIR138-2, HERPUD1,
ACD, PARD6A, AARS1, DDX19B, ENSG00000261471, ENSG00000260498, AC126696.1, AC135782.2, ANKRD11, ENSG00000278941, KDM6B, MAP2K3, LOC124903956, KSR1, ENSG00000290858, NF1, ENSG00000265118, EIF1, PLEKHH3, BRCA1, NBR2, CALCOCO2, H1-9P, TSPOAP1-AS1, ENSG00000227036,
COG1, MYO15B, UBALD2, USP36, CBX4, P4HB, ENSG00000263682, TUBB6, RBBP8, AC090912.1, MIR4741, MIR3975, POLI, ENSG00000277324, NARS1, NEDD4L, PMAIP1, RPS2P6, ZNF516-AS1, TCF3, SGTA, TIMM44, AC010336.8, RAD23A, AC092069.1,
YJU2B, TPM4, GDF15, LPAR2, AC008507.2, VASP, SLC1A5, MIR3190, MIR3191, LOC124904731, CCDC9, AC008532.1, EMP3, RPL13A, NR1H2, C19orf48P, KLKP1, HSPBP1, BRSK1, EPN1, MSGN1, FOSL2, RHOQ, ATP6V1E2, AC008280.3,
MIR4434, SLC1A4, LOC105369167, APLF, FBXO48, ANKRD53, MTHFD2, AC073263.2, ENSG00000276706, PPIG, GORASP2, AC074286.1, NFE2L2, AC079305.1, ENSG00000237298, RN7SL820P, HDLBP, SEPTIN2, TRIB3, AL356414.1, SNX5, MGME1, GZF1, EIF2S2, RPL23AP81,
CEBPB-AS1, ENSG00000241721, MIR155HG, XBP1, EIF4ENIF1, ENSG00000235513, PANX2, SETD5, ATG7, IQSEC1, ENSG00000228242, ENSG00000290044, LZTFL1, AC099782.2, ARIH2, ARIH2OS, NISCH, RPL24, ENSG00000244119, SLC41A3, RAB7A, PCCB, U2SURP, SIAH2, ENSG00000289005,
LOC124900555, BCL6, ENSG00000289331, ENSG00000290021, RNA5SP152, TMEM156, SLC4A4, SMARCAD1, SMARCAD1-DT, SLC9B1, ENSG00000288685, FAM241A, ANK2, SYNPO2, SCLT1, C4orf33, SLC7A11, TRIM2, ENSG00000288637, PLRG1, ETFDH, C4orf46, TARS1, ENSG00000249572, TMEM267,
AC114956.3, MRPS30, MRPS30-DT, ANKRD55-AS1, ZBED3, ZBED3-AS1, PDE8B, ENSG00000249372, ARSB, ENSG00000272523, ENSG00000289260, HSPA9, VTRNA1-1, ENSG00000292256, ENSG00000279821, HNRNPH1, CANX, HMGB3P22, AL158817.1, PHACTR1, CDKAL1, ZFAND3, TFEB, CNPY3, ENSG00000287825,
MTO1, NCOA7, AL138916.1, MTHFD1L, EZR, EZR-AS1, LINC02901, RPA3, ENSG00000196295, AC020743.2, GNAI1, RBM48, PDAP1, BUD31, LHFPL3-AS1, DUS4L, COG5, DUS4L-BCAP29, ENSG00000273571, ENSG00000276100, HILPDA, HILPDA-AS1, ENSG00000273184, MIR6509, ENSG00000289600,
ZNF767P, ESYT2, ENSG00000291048, CHILL1, ERLIN2, LOC102723701, COXFA4P4, OSGIN2, RNU6-925P, DERL1, NSMCE2, WASHC5, LINC00861, SOD1P3, PCAT2, VLDLR, VLDLR-AS1, PDCD1LG2, NFX1, SMC5, ENSG00000268364, ENSG00000289159, SECISBP2, IARS1, ASPN,
PTCH1, RAD23B, ENSG00000230284, ENSG00000270917, SH2D3C, PTPA, AL161785.2, CARD9, ENSG00000289701, TBL1X, EIF2S3, ZMAT1

Transcription factor: BATF (basic leucine zipper ATF-like transcription factor)
